# 370 min post first-cleavage Ce

Organism: Caenorhabditis elegans
Source: WormBase development annotations

The time period encompassing the 370th minute post first cleavage at 20 Centigrade with respect to Sulston's lineage tree.

Genes expressed at this stage: WBPaper00040986 (56):
pgp-3, eor-1, tbx-8, sup-37, F21D5.9, elt-6, swsn-7, lin-39, ceh-6, sdz-28, ceh-41, nhr-69, pha-4, elt-1, mnm-2, R144.3, lsy-27, gadr-1, fkh-4, ges-1, nfyb-1, myrf-2, ceh-16, mab-5, pal-1,
ceh-21, rbm-26, die-1, unc-130, cdc-5L, attf-4, egl-27, zip-8, tps-2, nhr-171, rad-54.L2, nhr-49, nhr-23, ttx-3, lin-26, C25D7.10, madf-10, C50F7.5, nhr-68, dsl-1, nhr-25, glp-1, ama-1, cnd-1, dhhc-10,
moe-3, saeg-2, cep-1, alr-1, egl-5, ceh-43

Identifier: WBls:0000481
Parent terms: is a occurrent; is a C. elegans life stage occurring during bean embryo; part of bean embryo Ce
